Organism: Dictyostelium discoideum
Source: Gene Ontology annotations
Aspect: biological process
Evidence codes: IMP mutant phenotype

Genes annotated directly (1):
- dmtA (O-methyltransferase family 2 protein): involved in, IMP PMID:28055008

GO term: programmed cell death involved in cell development
The activation of endogenous cellular processes that result in the death of a cell as part of its development.
Identifier: GO:0010623
Parent terms: is a programmed cell death; is a cellular developmental process; part of cell development
